Organism: Macaca mulatta
Source: Gene Ontology annotations
Aspect: molecular function
Evidence codes: IEA electronic annotation

Genes annotated directly (1):
- RAD51AP1 (RAD51 associated protein 1): enables, IEA

GO term: DNA strand exchange activator activity
Binds to and increases a DNA strand exchange activity.
Identifier: GO:0140619
Parent terms: is a enzyme activator activity
